cell migration involved in gastrulation
Homo sapiens, Gene Ontology annotations

The migration of individual cells within the blastocyst to help establish the multi-layered body plan of the organism (gastrulation). For example, the migration of cells from the surface to the interior of the embryo (ingression).

Identifier: GO:0042074
Parent terms: is a ameboidal-type cell migration; part of gastrulation
Child terms with annotated genes: mesoderm migration involved in gastrulation (1); ingression involved in gastrulation with mouth forming second (1); cell migration involved in mesendoderm migration (1)
Aspect: biological process
Evidence codes: IMP mutant phenotype; ISS sequence or structural similarity

Genes annotated directly (3):
- CER1 (cerberus 1, DAN family BMP antagonist): involved in, ISS PMID:10049596
- GPC3 (glypican 3): involved in, ISS
- MEGF8 (multiple EGF like domains 8): involved in, IMP PMID:23063620

Further genes annotated to more specific terms (2):
APELA, CRB2
